Organism: Macaca mulatta
Source: Gene Ontology annotations
Aspect: biological process
Evidence codes: IEA electronic annotation

Genes annotated directly: involved in, IEA (8):
- PNPLA8 (patatin like phospholipase domain containing 8)
- AIFM2 (AIF family member 2)
- SLC25A14 (solute carrier family 25 member 14)
- MAPKAP1 (MAPK associated protein 1)
- PRKN (parkin RBR E3 ubiquitin protein ligase)
- ABCD1 (ATP binding cassette subfamily D member 1)
- PINK1 (PTEN induced kinase 1)
- ALOX5 (arachidonate 5-lipoxygenase)

Further genes annotated to more specific terms (5):
GCH1, CD36, NFE2L2, ATOX1, ATP7A

GO term: regulation of cellular response to oxidative stress
Any process that modulates the frequency, rate or extent of cellular response to oxidative stress.
Identifier: GO:1900407
Parent terms: is a regulation of cellular response to stress; is a regulation of response to oxidative stress
Regulates: regulates cellular response to oxidative stress
Child terms with annotated genes: regulation of removal of superoxide radicals (5)
